glucokinase activity
Xenopus laevis, Gene Ontology annotations

Catalysis of the reaction: ATP + D-glucose = ADP + D-glucose-6-phosphate.

Identifier: GO:0004340
Parent terms: is a hexokinase activity
Aspect: molecular function
Evidence codes: IEA electronic annotation; ISS sequence or structural similarity

Genes annotated directly (1):
- gck.L (glucokinase (hexokinase 4) L homeolog): enables, ISS; IEA
